Organism: Homo sapiens
Source: Gene Ontology annotations
Aspect: molecular function
Evidence codes: IDA direct assay; IPI physical interaction

Genes annotated directly (2):
- ATOX1 (antioxidant 1 copper chaperone): enables, IPI with ATP7A PMID:10497213; IDA PMID:31283225
- ATP7A (ATPase copper transporting alpha): enables, IPI with ATOX1 PMID:10497213; IDA PMID:31283225

GO term: copper-dependent protein binding
Binding to a protein or protein complex, in the presence of copper.
Identifier: GO:0032767
Parent terms: is a protein binding
